PMC9852698-mmc6.xlsx-IRE1 Mizuno-Gene Symbol ERN1
Homo sapiens, Enrichr library Rummagene kinases

Study: PMC9852698
Set type: gene sets mined from supplementary tables of open-access papers
Resource: https://rummagene.com/

Genes (32):
- SNAI2 (snail family transcriptional repressor 2)
- MANF (mesencephalic astrocyte derived neurotrophic factor)
- SEC23B (SEC23 homolog B, COPII component)
- HSP90B2P (heat shock protein 90 beta family member 2, pseudogene)
- SEC61A1 (SEC61 translocon subunit alpha 1)
- SSR3 (signal sequence receptor subunit 3)
- ATF3 (activating transcription factor 3)
- HSPA5 (heat shock protein family A (Hsp70) member 5)
- FICD (FIC domain protein adenylyltransferase)
- PAWR (pro-apoptotic WT1 regulator)
- PRDM1 (PR/SET domain 1)
- DDIT3 (DNA damage inducible transcript 3)
- ERN1 (endoplasmic reticulum to nucleus signaling 1)
- NFIL3 (nuclear factor, interleukin 3 regulated)
- VEGFA (vascular endothelial growth factor A)
- HSP90B1 (heat shock protein 90 beta family member 1)
- HERPUD1 (homocysteine inducible ER protein with ubiquitin like domain 1)
- GADD45A (growth arrest and DNA damage inducible alpha)
- XBP1 (X-box binding protein 1)
- HSPA13 (heat shock protein family A (Hsp70) member 13)
- LMAN1 (lectin, mannose binding 1)
- SLC3A2 (solute carrier family 3 member 2)
- DNAJC10 (DnaJ heat shock protein family (Hsp40) member C10)
- NUPR1 (nuclear protein 1, transcriptional regulator)
- DNAJC3 (DnaJ heat shock protein family (Hsp40) member C3)
- OSTC (oligosaccharyltransferase complex non-catalytic subunit)
- DNAJB9 (DnaJ heat shock protein family (Hsp40) member B9)
- NDRG1 (N-myc downstream regulated 1)
- NFKB2 (nuclear factor kappa B subunit 2)
- UFM1 (ubiquitin fold modifier 1)
- STT3A (STT3 oligosaccharyltransferase complex catalytic subunit A)
- SSR1 (signal sequence receptor subunit 1)
